# resistance to chemicals: increased (baicalein)

Organism: Candida albicans SC5314
Source: Candida Genome Database phenotype annotations

Genes whose perturbation gives this phenotype (1):
- CPD2: null, homozygous diploid, classical genetics PMID:36055797

Parent terms: is a resistance to chemicals: increased
